Gene set: TG(16:0/22:5(4Z,7Z,10Z,13Z,16Z)/20:2n6)
Species: Homo sapiens
Database: Harmonizome dataset HMDB Metabolites of Enzymes
Link: http://www.hmdb.ca/metabolites/HMDB44460
Set type: metabolite
Association: protein-metabolite associations by manual literature curation
Measurement: association by literature curation

Genes (34):
APOA1, APOA4, APOA5, APOB, APOC3, APOE, CD36, CEL, CES1, CETP, CPT1A, CPT1B, CPT2, DGAT1, DGAT2, LIPA, LIPC, LIPE, LIPF, LIPG, LPL, MGLL, MOGAT1, MOGAT2, MOGAT3,
MTTP, P4HB, PLB1, PNLIP, PNLIPRP1, PNLIPRP2, PNPLA3, PNPLA4, SLC27A1
